Set: decreased susceptibility to type i hypersensitivity reaction
Species: Mus musculus (genes given as human orthologs)
Database: Harmonizome dataset MPO Gene-Phenotype Associations
Description: less likelihood or resistance to developing a response manifested by localized or generalized reaction that occurs immediately (minutes) after exposure to an antigen to which the person/animal was previously sensitized; it is IgE-mediated, and mast cell activation and degranulation are hallmarks (Mammalian Phenotype Ontology, MP_0005597)
Link: http://www.informatics.jax.org/searches/Phat.cgi?id=MP:0005597
Set type: phenotype
Association: gene-phenotype associations from phenotyping studies of knockout mice
Measurement: association by various assays depending on phenotype

Genes (35):
- ALOX5 (arachidonate 5-lipoxygenase)
- CCR6 (C-C motif chemokine receptor 6)
- PTGDS (prostaglandin D2 synthase)
- KIT (KIT proto-oncogene, receptor tyrosine kinase)
- LTC4S (leukotriene C4 synthase)
- TICAM1 (TIR domain containing adaptor molecule 1)
- LTA4H (leukotriene A4 hydrolase)
- LTB4R2 (leukotriene B4 receptor 2)
- ORAI1 (ORAI calcium release-activated calcium modulator 1)
- MS4A2 (membrane spanning 4-domains A2)
- CPA3 (carboxypeptidase A3)
- RHOH (ras homolog family member H)
- LTB4R (leukotriene B4 receptor)
- FCGR2A (Fc gamma receptor IIa)
- CCRL2 (C-C motif chemokine receptor like 2)
- CYSLTR2 (cysteinyl leukotriene receptor 2)
- CCR2 (C-C motif chemokine receptor 2)
- LBP (lipopolysaccharide binding protein)
- GNA11 (G protein subunit alpha 11)
- FCER1A (Fc epsilon receptor Ia)
- GAB2 (GRB2 associated binding protein 2)
- TNFRSF4 (TNF receptor superfamily member 4)
- ECM1 (extracellular matrix protein 1)
- SUV39H1 (SUV39H1 histone lysine methyltransferase)
- ALOX5AP (arachidonate 5-lipoxygenase activating protein)
- STIM1 (stromal interaction molecule 1)
- VIPR2 (vasoactive intestinal peptide receptor 2)
- PLA2G3 (phospholipase A2 group III)
- PTGDR (prostaglandin D2 receptor)
- FCER1G (Fc epsilon receptor Ig)
- SERPINB4 (serpin family B member 4)
- CYSLTR1 (cysteinyl leukotriene receptor 1)
- PTPRC (protein tyrosine phosphatase receptor type C)
- STXBP2 (syntaxin binding protein 2)
- CD81 (CD81 molecule)
